# interleukin-19-mediated signaling pathway

Organism: Mus musculus
Source: Gene Ontology annotations
Aspect: biological process
Evidence codes: IEA electronic annotation; ISO sequence orthology

The series of molecular signals initiated by interleukin-19 binding to its receptor on the surface of a target cell, and ending with the regulation of a downstream cellular process, e.g. transcription.

Genes annotated directly (5):
- Il19 (interleukin 19): involved in, IEA; ISO
- Il20ra (interleukin 20 receptor, alpha): involved in, IEA; ISO
- Jak1 (Janus kinase 1): involved in, ISO
- Il20rb (interleukin 20 receptor beta): involved in, IEA; ISO
- Stat3 (signal transducer and activator of transcription 3): involved in, ISO

Identifier: GO:0140854
Synonyms: IL19-mediated signalling pathway
Parent terms: is a cytokine-mediated signaling pathway
